iModulon: Unc-9 iModulon
Species: Acinetobacter baumannii AB5075
Database: iModulonDB, dataset precise139
Function: Uncharacterized iModulon 9
Category: Uncharacterized
Method: independent component analysis of an RNA expression compendium
Expression variance explained: 1.22%

Member genes:
- ABUW_0009: RND type efflux pump [Carbohydrate transport and metabolism]
- adeT (ABUW_0010): RND type efflux pump [Carbohydrate transport and metabolism]
- acsA (ABUW_0175): acetate--CoA ligase [Lipid transport and metabolism]
- ABUW_0183: hypothetical protein [Function unknown]
- ABUW_0184: Na+/solute symporter [Function unknown]
- ABUW_0324: lipase [Function unknown]
- lifO (ABUW_0325): lipase foldase [Post-translational modification, protein turnover,and chaperones]
- ABUW_0381: DEAD/DEAH box helicase [Replication, recombination and repair]
- ABUW_0438: hypothetical protein
- ABUW_0439: rhomboid family peptidase [Function unknown]
- ABUW_0826: hypothetical protein [Cell wall/membrane/envelope biogenesis]
- ABUW_0984: hypothetical protein
- ABUW_0985: hypothetical protein
- ABUW_1112: transcriptional regulator, AsnC family [Transcription]
- ABUW_1525: C4-dicarboxylate transport protein [Intracellular trafficking, secretion, and vesicular transport]
- ABUW_1561: hypothetical protein [Inorganic ion transport and metabolism]
- ald1 (ABUW_1621): aldehyde dehydrogenase [Energy production and conversion]
- ABUW_1622: putative transcriptional regulator [Transcription]
- ABUW_1624: alcohol dehydrogenase, iron-containing [Energy production and conversion]
- ABUW_1693: heme oxygenase-like protein
- ABUW_1921: transporter, anion:cation symporter (ACS) family [Carbohydrate transport and metabolism]
- pcaT (ABUW_2106): metabolite:H+ symporter [Amino acid transport and metabolism]
- ABUW_2133: hypothetical protein [Transcription]
- ABUW_2219: hypothetical protein
- ABUW_2297: hypothetical protein
- gltJ (ABUW_2332): glutamate/aspartate transport system permease protein GltJ [Inorganic ion transport and metabolism]
- gltI (ABUW_2333): glutamate/aspartate ABC transporter, periplasmic glutamate/aspartate-binding protein [Amino acid transport and metabolism]
- ABUW_2358: proton/sodium-glutamate symport protein [Intracellular trafficking, secretion, and vesicular transport]
- aspQ (ABUW_2359): L-asparaginase 2 [Amino acid transport and metabolism]
- madL (ABUW_2395): malonate transporter, MadL subunit [Function unknown]
- ABUW_2448: hypothetical protein [Cell wall/membrane/envelope biogenesis]
- ABUW_2744: putative membrane protein
- citN (ABUW_2892): citrate transporter [Energy production and conversion]
- ABUW_3137: hypothetical protein
- ABUW_3138: hypothetical protein
- ABUW_3139: hypothetical protein
- ABUW_3140: hypothetical protein
- ABUW_3196: 4-hydroxyphenylacetate 3-monooxygenase reductase component [Function unknown]
- ABUW_3245: FilA
- ABUW_3291: acyl-CoA synthase [Lipid transport and metabolism]
- ABUW_3388: putative hydrolase [Function unknown]
- ABUW_3702: hypothetical protein [Function unknown]
